CD151
Homo sapiens, miEAA, NPInter mature

microRNAs (82):
- hsa-miR-550a-5p
- hsa-miR-1265
- hsa-miR-1226-3p
- hsa-miR-762
- hsa-miR-324-3p
- hsa-miR-760
- hsa-miR-654-3p
- hsa-miR-424-3p
- hsa-miR-1207-3p
- hsa-miR-424-5p
- hsa-miR-4298
- hsa-miR-1185-5p
- hsa-miR-874-3p
- hsa-miR-526b-3p
- hsa-miR-1193
- hsa-miR-665
- hsa-miR-770-5p
- hsa-miR-544b
- hsa-miR-15a-3p
- hsa-miR-1225-3p
- hsa-miR-5688
- hsa-miR-1304-5p
- hsa-miR-15b-3p
- hsa-miR-761
- hsa-miR-3157-5p
- hsa-miR-574-3p
- hsa-miR-497-3p
- hsa-miR-195-3p
- hsa-miR-555
- hsa-miR-199a-3p
- hsa-miR-622
- hsa-miR-922
- hsa-miR-514a-3p
- hsa-miR-103a-2-5p
- hsa-miR-371a-3p
- hsa-miR-3129-5p
- hsa-miR-4290
- hsa-miR-30d-3p
- hsa-miR-632
- hsa-miR-650
- hsa-miR-495-3p
- hsa-miR-483-3p
- hsa-miR-3135a
- hsa-miR-16-1-3p
- hsa-miR-331-3p
- hsa-miR-485-3p
- hsa-miR-1292-5p
- hsa-miR-4256
- hsa-miR-1205
- hsa-miR-328-3p
- hsa-miR-30a-3p
- hsa-miR-30b-3p
- hsa-miR-503-3p
- hsa-miR-199b-3p
- hsa-miR-342-3p
- hsa-miR-30e-3p
- hsa-miR-194-5p
- hsa-miR-514b-3p
- hsa-miR-127-3p
- hsa-miR-597-5p
- hsa-miR-15b-5p
- hsa-miR-766-3p
- hsa-miR-1286
- hsa-miR-29b-2-5p
- hsa-miR-214-3p
- hsa-miR-1911-3p
- hsa-miR-128-3p
- hsa-miR-668-3p
- hsa-miR-553
- hsa-miR-639
- hsa-miR-4259
- hsa-miR-1227-3p
- hsa-miR-107
- hsa-miR-1272
- hsa-miR-4277
- hsa-miR-486-3p
- hsa-miR-4260
- hsa-miR-198
- hsa-miR-431-3p
- hsa-miR-3194-5p
- hsa-miR-30c-1-3p
- hsa-miR-532-3p
